Gene list: VTS1
Species: Saccharomyces cerevisiae
Database: YeastEnrichr library PPI Hubs BioGRID 2018
Set type: interaction partners of the named gene

Genes (295):
ACH1, ACO1, ACS1, ADE1, AFG2, ALY2, APA1, APC1, ARG4, ARP10, ASH1, ASK1, ATG17, ATH1, AVT2, AYR1, BBP1, BCK2, BDF1, BDH2, BOI2, BOP3, BPL1, BUD8, CAT5,
CBS1, CCH1, CCR4, CDC25, CDC33, CDH1, CHL1, CIN1, CLN1, CMR1, CMR2, COQ2, COS9, COX10, COX15, COX16, COX19, COX4, CRN1, CRP1, CSF1, CSG2, CTF13, CWC2, CWC22,
CWP1, DAN1, DCI1, DHH1, DIF1, DNF3, DOA1, DSE1, DSE4, DUS4, EAP1, EBS1, ECM33, EEB1, ENP1, ENV7, ERF2, ERG13, ERS1, ERT1, ESBP6, ESC2, FAA1, FAA4, FAR1,
FET3, FIT1, FKH1, FLO11, FMT1, FSH1, FTR1, GAL80, GAP1, GAS3, GAT1, GCN2, GDH1, GIS4, GLC3, GLG1, GLN3, GNP1, GPB2, GPD1, GPR1, GSC2, GSY1, GTT2, GUD1,
GUP2, HAP1, HCM1, HEK2, HFL1, HHT1, HHT2, HKR1, HLR1, HMT1, HOB2, HUT1, HXT3, IGD1, IML1, INP2, IOC3, IRA1, IRC23, IRC5, IRE1, ISM1, ISW1, JID1, KCC4,
KHA1, LCB2, LCB5, LDS2, LEU2, LPD1, LRE1, MAY24, MCH5, MCM5, MDM36, MDS3, MET28, MGM1, MGS1, MGT1, MIX17, MLO127, MLS1, MMS22, MMS4, MPT5, MRX4, MSA1, MSH3,
MSN5, MTC5, MUB1, MUM2, MVD1, MYO1, NAM2, NBA1, NEL1, NNF1, NPP1, NTE1, OLE1, OPY1, PAB1, PAC11, PCL1, PCS60, PDC5, PDE2, PET54, PEX18, PEX39, PEX8, PFS2,
PGD1, PHM6, PHO85, PHR1, PIF1, PIG2, PMT6, POG1, POP1, PRB1, PSY3, PTC6, PTC7, PTI1, PUF2, PUF3, PUP1, PUS1, PUT1, PUT4, RAD24, RAD26, RAD6, RAS1, RBH1,
RDR1, RDS2, REV3, RFS1, RIB7, RIM4, ROM1, ROT1, RPO21, RPS5, RRI1, RRT5, RSF2, RTG1, SAC1, SAS4, SCC4, SDP1, SES1, SHP1, SIM1, SIT1, SIZ1, SLM1, SMF2,
SNU66, SOH1, SPO14, SPO71, SPO73, SPP1, SPS2, SRF1, SSA1, SSB2, STB1, STB2, STE5, STL1, STM1, SWM1, SYT1, TAM41, TBF1, TDA3, TEA1, TFC4, TIP1, TIP20, TLD1,
TMA46, TOR2, TPO2, TPS1, TRE1, TRE2, TRK1, TRM112, TRM13, TRZ1, TSC10, UBR2, UGA3, VHS2, VHT1, VNX1, VPS8, VTS1, WHI2, WHI3, WSC4, XYL2, YBR197C, YCT1, YDL211C,
YGR067C, YGR079W, YIA6, YIL054W, YIM1, YIR016W, YJL132W, YKR045C, YLR278C, YMD8, YML083C, YML100W-A, YNL143C, YOL057W, YOR186W, YPL245W, YPL264C, YPR084W, YPT11, ZRT3
